epiphyseal plate proliferative zone
Mus musculus, Alliance of Genome Resources curated wild-type expression

Identifier: EMAPA:35507
Parent terms: part of epiphyseal plate
Aspect: anatomical structure

Genes expressed here (44):
- Rpl29 (ribosomal protein L29): (TS26, RNA in situ) PMID:10964519
- Col11a2 (collagen, type XI, alpha 2): (TS23, RNA in situ) PMID:9560475
- Ucma (upper zone of growth plate and cartilage matrix associated): (TS28, immunohistochemistry) PMID:18156182; (TS27, immunohistochemistry) PMID:18156182; 2 more
- Hpse (heparanase): (TS26, immunohistochemistry) PMID:18589009
- Ccnd1 (cyclin D1): (TS28, RT-PCR) PMID:25600960
- Atf2 (activating transcription factor 2): (TS28, RT-PCR) PMID:25600960
- Slc35d1 (solute carrier family 35 (UDP-glucuronic acid/UDP-N-acetylgalactosamine dual transporter), member D1): (TS23, RNA in situ) PMID:17952091
- Scara3 (scavenger receptor class A, member 3): (TS28, RT-PCR) PMID:25600960
- Snorc (secondary ossification center associated regulator of chondrocyte maturation): (TS28, immunohistochemistry) PMID:21624478
- Sox9 (SRY (sex determining region Y)-box 9): (TS24, immunohistochemistry) PMID:28770354; (TS23, immunohistochemistry) PMID:28059449; 1 more
- Ccn5 (cellular communication network factor 5): (TS24, immunohistochemistry) PMID:18481203
- Smad2 (SMAD family member 2): (TS25, immunohistochemistry) PMID:22767605
- Ift140 (intraflagellar transport 140): (TS28, immunohistochemistry) PMID:31238004
- Smad3 (SMAD family member 3): (TS25, immunohistochemistry) PMID:22767605
- Hspa5 (heat shock protein family A (Hsp70) member 5): (TS25, RNA in situ) PMID:26370957; (TS28, RT-PCR) PMID:25600960; 3 more
- Bloc1s1 (biogenesis of lysosomal organelles complex-1, subunit 1): (TS28, RT-PCR) PMID:25600960
- Derl3 (Der1-like domain family, member 3): (TS28, RT-PCR) PMID:25600960
- Atf3 (activating transcription factor 3): (TS28, RT-PCR) PMID:25600960
- Irx3 (Iroquois related homeobox 3): (TS23, immunohistochemistry) PMID:28059449
- Tmem53 (transmembrane protein 53): (TS26, RNA in situ) PMID:33824347
- Ccna2 (cyclin A2): (TS28, RT-PCR) PMID:25600960
- Pdgfrb (platelet derived growth factor receptor, beta polypeptide): (TS28, RT-PCR) PMID:25600960
- Fgfr3 (fibroblast growth factor receptor 3): (TS27, RNA in situ) PMID:22155508; (TS28, RT-PCR) PMID:25600960; 3 more
- Ern1 (endoplasmic reticulum to nucleus signalling 1): (TS26, immunohistochemistry) PMID:23816533
- Myb (Myb proto-oncogene, transcription factor): (TS26, RNA in situ) PMID:25845979
- Pcna (proliferating cell nuclear antigen): (TS28, immunohistochemistry) PMID:21624478
- Dmrt2 (doublesex and mab-3 related transcription factor 2): (TS23, immunohistochemistry) PMID:33707608
- Col11a1 (collagen, type XI, alpha 1): (TS23, RNA in situ) PMID:9560475
- Tgfb1 (transforming growth factor, beta 1): (TS25, immunohistochemistry) PMID:22767605
- Ptch1 (patched 1): (TS26, RNA in situ) PMID:25446537
- Ihh (Indian hedgehog): (TS28, immunohistochemistry) PMID:25600960; (TS23, immunohistochemistry) PMID:25600960
- Matn4 (matrilin 4): (TS27, immunohistochemistry) PMID:11279097
- Col2a1 (collagen, type II, alpha 1): (TS27, immunohistochemistry) PMID:24735995; (TS23, immunohistochemistry) PMID:33707608; 3 more
- Skil (SKI-like proto-oncogene): (TS25, immunohistochemistry) PMID:22767605
- Xbp1 (X-box binding protein 1): (TS28, RT-PCR) PMID:25600960
- Matn3 (matrilin 3): (TS27, RNA in situ) PMID:22155508
- Creld2 (cysteine-rich with EGF-like domains 2): (TS28, RT-PCR) PMID:25600960
- Creb3 (cAMP responsive element binding protein 3): (TS28, RT-PCR) PMID:25600960
- Hgsnat (heparan-alpha-glucosaminide N-acetyltransferase): (TS28, RT-PCR) PMID:25600960
- Thrap3 (thyroid hormone receptor associated protein 3): (TS24, immunohistochemistry) PMID:28770354
- Foxa3 (forkhead box A3): (TS27, immunohistochemistry) PMID:35398294
- Zfp521 (zinc finger protein 521): (TS27, immunohistochemistry) PMID:19095088
- Atf6 (activating transcription factor 6): (TS28, immunohistochemistry) PMID:26374329; (TS28, immunohistochemistry) PMID:26527399; 4 more
- Bmp2 (bone morphogenetic protein 2): (TS28, immunohistochemistry) PMID:21624478
